Organism: Homo sapiens
Source: ChEA3 tissue library, heart
Content: genes co-expressed with the factor in samples of this tissue

Co-expressed genes (300):
BNIP3P28 CH17-60O17.11 IGHVII-44-2D AC010287.1 RP11-624J6.2 GTF2IP11 YWHAQP5 CA5A SLC52A1 IDO2 TERB1 AC073657.1 IGHVII-23-1 AC005086.2 AC093826.1 ATP8A2P2 AL353898.1 MEFV IL12RB1 AC131263.1 AC016712.1 NECTIN4-AS1 OR7D2 FTLP6 AL365202.1
GPR82 AC007347.1 AL132640.1 PBOV1 AC004953.1 RP11-16E23.4 RP5-1198O20.5 AC004824.1 AC004824.2 AL691477.1 AL049794.1 RP11-44D5.1 MRPS17P1 NPFFR1 RP11-648O15.1 IGHVII-28-2 PCDHGA8 PCDHGA5 AC069542.1 PCDHGB8P IZUMO2 TBC1D8B AL645728.1 RPS6P20 CTB-159G17.3
TMEM213 IGHVII-20-3 CTB-134H23.3 DYDC1 AC090154.1 PCDHGA6 NDUFB10P2 PCDHGA9 TMEM212 TMEM105 TMEM145 RP11-333E13.4 BNIP3P37 OLA1P2 CFAP97D1 PCDHGB3 RP4-701O16.5 GUSBP3 PCDHGB1 MAPK9 PCDHGB9P RP11-2I17.1 MKRN5P TPST2P1 SIDT1
SNX18P1Y RP11-44F14.1 RP11-709A23.2 CD6 SPIB RP11-809N15.3 BCL2L14 AC111200.2 BMP2KL MTRNR2L10 FCRL2 CFAP54 CLNK RP11-382D8.5 AC008759.1 PCDHGB2 RP11-169L17.3 GLIPR1L2 TMEM14EP SAG EML2 PNLIPP1 RP13-198D9.4 AC018463.4 AC009060.1
IGHVII-30-43 RP11-58E21.1 CTB-159G17.4 GYG2P1 NSG1 ATP5PDP4 HTN3 RP11-777B9.5 AC107081.1 INTS10 KCNG4 UNGP1 PDE6A LARP4P CSF2RA AP006285.1 AP006285.2 ELOCP33 FCAR MOGAT3 KIR3DX1 HERC2P8 AC073072.1 ASB3 AC007256.5
RP11-536C10.3 HERC2P5 RP5-859M6.1 RLIMP1 RBM22P2 RPL7P41 RP11-77H9.1 AC017081.1 AC017081.3 GUSBP5 AC008914.1 AL354828.2 AL023875.1 ADGRD2 RPL12P20 CTC-539A10.7 RHBG AC073333.1 RP11-211A18.2 RP11-15J10.8 CCL22 C15orf40 AC074019.2 RP11-315D13.1 TBC1D27P
CIBAR1P2 C6orf163 RP11-531F16.3 HMGB1P39 CDH18 CYP4F8 DOCK8-AS1 INGX RP11-358D17.1 SNX18P25 ACP7 KRTAP9-6 RP11-229P13.2 AC092933.4 LDHBP1 SFI1 RP11-346I3.2 RPL29P25 MTND4P30 AC073065.3 TOR3A RP11-347J14.4 SYCP1 ZNF483 PYHIN1
GINS3 RP11-887P2.3 HSPE1P11 IARS2P1 AC002366.3 DNAAF6 FFAR1 NOTO CTD-2547L16.3 ZNF90P3 RGS17P1 ABCA6 CTD-2651B20.5 ZNF26 VWA5B1 AC005086.1 SMG1P3 SNX18P12 VENTXP4 RGPD8 ZNF396 AP001052.1 CYP2B7P RP11-317F20.2 ATP1A4
CCL5 PCDHGA7 DMBT1L1 RPS20P22 FAM221A ZNF208 AC005086.3 RP11-1070B7.3 KIAA0586 MESTP1 RP11-618N24.1 AL136097.1 ZNF674 XKR9 AGO3 E2F3P2 IRGM DDX10P1 RNF138P1 RP11-829H16.5 SIGLEC15 HAP1 RP11-56H7.2 PSMD10P2 RP11-397P13.6
VSIG1 RP4-814D15.1 CD22 RP11-823P9.3 AC010886.2 CEP112 DNAJC5B BMPR1AP1 AC012454.4 SPATA31G1 RP11-454F8.2 RP3-509L4.3 AL354822.1 CH17-472G23.4 RP11-124D2.7 SLC19A4P AL360294.1 LRRTM2 RPL21P122 PMCHL2 C1orf141 REV3L SLC5A5 CSTL1 RP11-631M6.3
SNX18P9 GK5 RP11-34P1.1 RP13-36G14.3 CYP3A43 SNX18P10 RP11-24B13.2 MYL10 MTRNR2L1 VPS13B RBM17P3 PCDHGA3 RP11-1029M24.4 FLJ42102 SMG1P1 GS1-115G20.2 ZNF485 RPL18AP3 TMEM154 MTCO1P25 RP11-767N6.2 MAP4K1 CTD-2540L5.9 SLC37A2 RP11-578F21.1
AIPL1 PCDHGA11 PHC3 STK3 AL596220.1 TBC1D30 AC073551.1 NDUFA5P11 NBEAL1 FBXL18 SULT1B1 SDHAP2 ATP1B1P1 BRDT KLRD1 RPS16P5 RP11-339B9.1 PGPEP1 HIVEP2 RP11-1113L8.6 ZBED6 RP5-1163L11.2 LRRC57 DACT3 CTC-543D15.1

Transcription factor: ST18 (ST18 C2H2C-type zinc finger transcription factor)
